Disease: Bardet-Biedl syndrome 6
Species: Xenopus laevis
Database: Alliance of Genome Resources disease annotations
Description: A Bardet-Biedl syndrome that has material basis in homozygous or compound heterozygous mutation in the MKKS gene on chromosome 20p12.
Identifier: DOID:0110128
Synonyms: BBS6
Parent terms: is a Bardet-Biedl syndrome
Evidence codes: IEA electronic annotation

Associated genes (1):
- mkks.L (MKKS centrosomal shuttling protein L homeolog): implicated via orthology, IEA based on MKKS (Hsa)
